# PMC9538974-JCB 202111137 TableS3.xlsx-AD16 EX527 Down Genes GO BP-Unnamed 55

Organism: Homo sapiens
Source: Enrichr library Rummagene signatures
Set type: gene sets mined from supplementary tables of open-access papers
Resource: https://rummagene.com/

Labelled down (19):
CLU, AGT, SOCS3, ANXA2, ADCY5, PDE3B, RFLNA, PIK3R3, NCOA5, JAG1, BTG1, ANXA2P2, CALCRL, IGFBP5, PSMB2, CXCL12, NSDHL, ECHS1, TLL2

Study: PMC9538974
